# SOX2 (SRY-box transcription factor 2)

Organism: Homo sapiens
Source: ChEA3 tissue library, cervix
Content: genes co-expressed with the factor in samples of this tissue

Co-expressed genes (300):
NALF2, AC133551.1, MAGEA4, TMEM179, DCDC2, OTOL1, HMX1, NF1P8, KLHDC8A, TP53TG3F, RNASEH1P1, RP11-510P12.1, KIF1A, SEMA3D, KAAG1, MKNK2P1, RAB39B, RGS4, MMRN1, GRID2, AC243734.1, KISS1R, GABRD, BEND4, AC092013.1,
RP11-191H23.1, RP11-47A17.2, CA8, GATA4, CAMKV, MRPS36P5, TP53TG3C, SOX8, LIN28B, RP11-364B14.3, HMGB3P18, SYT3, RP5-1033K19.2, NF1P10, DEFB134, RP11-536C10.17, RP11-129H15.1, TP53TG3GP, SLC8A2, CLUHP4, KIF5A, MED15P8, USP44, OR8A1, GS1-600G8.4,
TBC1D3P1, PALM3, GLDC, HSPA1B, TMEM183AP1, CUX2, TINAG, RP5-961K14.1, NR5A2, CBLN1, TMEM88, NLRP4, RP11-404K5.1, HCRTR2, CYP1D1P, ENTREP2, DASS-161H22.6, SNCB, SUMO1P1, KCNH2, PPP1R1A, CDRT15P10, SPRY1, SPMIP2, CACNG7,
TUBB4A, RP11-432M8.17, TUBB2B, ZNF280A, CARD18, CCDC63, C2orf69P1, PIANP, PRRT4, HOXD1, ZSCAN1, OLIG2, SCG2, ZNF705G, RP11-436H11.1, PAX2, PPM1E, SP3P, ATXN3L, RP11-15H7.2, TOX, KIF5C, ADGRG6, IGHV2OR16-5, XXBAC-BPG32J3.22,
CCT7P2, CACNA2D2, ISYNA1, SYN1, NMS, MAGEA10, SRXN1, MLLT10P2, MYOZ2, TGIF2LX, RP11-261B23.1, MEIOB, PRR36, ZNF705D, NKAIN1P1, CES5AP1, CTNNA3, DSCR4, SEMA3E, DRD5P2, IGLON5, PARP1P2, CLUHP5, DNAJB1, DUX4L19,
GJA3, GNAT3, TRIM48, SCAMP5, TP53TG3B, EFNB3, NF1P7, HTR6, LRRC53, ERHP2, ELOCP18, TRIML1, RP11-165D20.1, KCNQ2, MAB21L2, HBQ1, CH17-13I23.1, PCSK1N, MAGEA5P, CDH18, CTD-2319I12.9, AC104073.1, RPE65, ZNF705CP, NPPC,
ACTG1P22, GPC4, LINGO1, RP11-763B22.7, UBC, RP11-746M1.2, DPP3P2, RP11-81H14.4, REEP2, GPC3, MAGEA2, LDHBP3, RNF128, TATDN2P3, NKX2-5, PAX3, PM20D1, RP1-186E20.1, ERBB4, PHF21B, SLC32A1, LY6H, RP11-536C10.20, GAP43, RNASEH1P2,
ADAM2, SOCS5P5, PANX3, PNMA8A, MAGEC1, CT476828.21, CT476828.5, NEBL, RP11-257I8.1, VAX1, SOSTDC1, ACTL6B, PDE4DIPP1, PHLPP1, LRRC3B, RP11-178C3.8, C2orf72, GTSF1, CCDC140, CRMP1, AC136612.1, FAM90A7, APBB2, DRD5, COL26A1,
ADGRB1, CH507-236L23.2, CH507-338C24.2, HMOX1, KCNC3, UQCRFS1P3, NKAIN1, FBLL1, AC009477.7, GNAQP1, RARRES2P6, OLFM3, OTX2, MAP3K14, CFAP77, SCGB3A2, PDZD4, CYP26A1, ANKRD1, ZNF849P, ARL4A, FGFR3P5, CNN2, MGAT3, RAPGEF2,
PALD1, DPYSL5, REG3G, MRPL9P1, RP11-673C5.1, RP11-554D14.2, ADAM18, DDX11L16, CLIC4P3, SLC25A5P7, NR2E1, UCHL1, VAX2, MLIP, CEND1, TRIM49D2, BARX2, HHIP, RAB6B, CCDC92B, BTG4, RSPH14, DIRAS1, POM121L2, FOXG1,
ATP1A3, NMBR, HSPA1A, RP11-432M8.12, CHRNA4, HSP90AA1, ATP5PBP7, RP11-554D14.4, OR8Q1P, CITED1, EMID1, NCOR1P3, DLGAP3, NID1, TCF15, GP1BB, OR2H2, GAGE10, AF146191.6, RPL5P20, ERICH5, CADM2, CNGA4, RP11-1134I14.4, FOXO1B,
HSPA8, MED12L, AC079987.2, DUX4L9, RFPL4B, MGARP, TTBK1, KIRREL2, FAM169A, ZFHX2, OR8A2P, CT476828.20, CIB2, KCNC1, TDRP, CCDC106, MYOD1, ZFP69B, TUBB3, UGT2B27P, RP11-609L23.2, CMTM8, AKAP6, C1orf115, SP9
